Compound: ropinirole
Species: Homo sapiens
Database: DSigDB
Evidence: approved drug, ChEMBL activity

Targets (2):
- CYP2D6 (cytochrome P450 family 2 subfamily D member 6 (gene/pseudogene)): AC50 3162.28 nM; Potency 3162.3 nM
- KCNH2 (potassium voltage-gated channel subfamily H member 2): Potency 10000.0 nM
